Organism: Homo sapiens
Source: ChEA3, GTEx co-expression library
Content: the 300 genes whose expression follows the factor's most closely across GTEx samples

Co-expressed genes (300):
CSPG5, MIR9-1HG, SFXN5, ADGRB1, NTSR2, OLFM2, NKAIN4, NCAN, MLC1, BCAN, ADCYAP1R1, TTYH1, MIR9-2HG, ENHO, BTBD17, DLL3, OBI1-AS1, KCNIP1, GAREM2, GLUD1, SOX1, RASL10A, PTN, LYPD1, PTPRZ1,
AIFM3, GPR37L1, GABRG1, GPR143, MMD2, NPAS3, CSTPP1, NR2E1, VAC14-AS1, FAM171B, HHIPL1, ARHGEF26-AS1, SMIM45, PTPRA, HSD11B1L, CABLES1, MT3, METRN, LINC01998, LRRC4B, DCLK2, GPC5, GABRA2, SLC6A1, PSD2,
RGS20, LINC02123, ARHGEF4, NECAB2, OSTM1-AS1, LHFPL3, POU3F2, IL17D, GABBR1, PALM, SOX2, NLGN3, DIPK1C, C1QL2, SLC39A12-AS1, DDAH1, CACNG4, DEAF1, ACBD7, CDH4, CPE, SLC25A18, STOX1, NTRK2, NWD1,
SLC1A2, AMZ1, ETNPPL, CELF5, THRA, LINC01114, BRINP2, SLC9A6, INSYN1, SHISA7, ASTN1, CPNE6, CTNND2, PLPPR3, DSCAM, PHLPP1, STON2, KCNK4, LIX1, STMN3, LSAMP, PPP2R2C, DBX2, MTSS2, SCD5,
ITM2C, LRRC3B, ELFN2, ALDOC, CASKIN1, SLITRK2, FGFR3, ASIC1, MED29, CTNNA2, FAM181B, BRINP3, SLC1A4, SLC39A12, RNF208, ALDH5A1, SLC1A3, LMTK3, ADCY8, LHX2, COL20A1, SCG3, NDRG2, GNAO1, CRB1,
NDP, ATP1B2, MORN4, TSPAN7, KIAA0319, PCDHGC3, TMEM132A, TNR, ARNT2, BAALC, ABR, PEA15, EPN2, CHST1, CDIP1, POU3F3, PIANP, TUBB2B, RTP5, ASPNAT, NRSN1, PLPPR1, WASF3, LRP4, OLIG1,
HSPBP1, FBXO2, WNT7A, HRAS, TNK2, SEPTIN5, PPP2R2B, ASB3, SOX21, FABP7, CTXN1, HEPACAM, RLBP1, FXYD7, CSMD3, GRM3, BTBD2, SOX21-AS1, OPHN1, LYRM9, LY6H, GDF1, SMIM29, FNDC10, FBLL1,
NR4A2, CDH20, FOXRED2, CCDC106, LINC01574, HMX1, FOXG1, TMA7, SOX1-OT, WNT10B, TUBB2A, SRI, ACSBG1, PHACTR3, PON2, SOX3, SMIM10L2B, B4GALNT4, JPH3, LANCL2, REEP2, MMP17, LINC00237, DCX, YWHAE,
OLIG2, SNPH, TNPO2, MAP1LC3A, ADGRB2, LUZP2, RIMS4, SERP2, ABAT, NCS1, CA11, KCNJ10, WDFY3-AS2, ATP1A2, APC2, APBA1, PCDH15, C1QTNF4, LGI1, RANBP3L, ARF3, LINC01930, BEX4, VSTM2B, BTBD9,
ZNF428, ATP6V0E2, GRID1, CACNG7, DDA1, GPM6A, PLPPR5, DLG2, GABARAPL2, DPF1, AQP4, C18orf32, SALL3, MAP3K10, SLC35F1, GPR85, KIF1A, DLGAP3, NRG3, ADORA1, EFNB3, ERI3, AGAP3, SLC18B1, LIN7B,
ACSL6, PPFIA3, SNX32, CST3, PANTR1, ERBB4, SORCS3, NKAIN3, SMIM10L2A, TSR2, CEP15, OMG, FAM120C, CHST10, BEX2, FGFBP3, COX6A1, CRB2, BRINP1, FAM107A, ASIC2, RUNDC3A, FMN2, CAMKMT, CDK5,
PAAF1, SEPTIN3, ARL3, POLR3H, PSD, BMP7, FAM168A, SNTG1, NSG2, SDC3, BRSK1, ATCAY, CADM2, C2CD4C, TMEM59L, NAT14, HDDC2, NYAP1, ABI2, LRP1B, MCF2L2, ADGRA1, DLG4, PNMA8B, NALF1

Transcription factor: HES5 (hes family bHLH transcription factor 5)
